Organism: Homo sapiens
Source: miEAA, NPInter mature

microRNAs (70):
hsa-miR-942-5p, hsa-miR-365a-3p, hsa-miR-3182, hsa-miR-1269a, hsa-miR-4318, hsa-miR-606, hsa-miR-378b, hsa-miR-548p, hsa-miR-23b-3p, hsa-miR-1257, hsa-miR-487a-3p, hsa-miR-205-3p, hsa-miR-335-3p, hsa-miR-128-3p, hsa-miR-514a-3p, hsa-miR-181d-5p, hsa-miR-548n, hsa-miR-3133, hsa-miR-138-2-3p, hsa-miR-483-3p, hsa-miR-514b-3p, hsa-miR-485-3p, hsa-miR-345-5p, hsa-miR-219a-2-3p, hsa-miR-211-5p,
hsa-miR-378c, hsa-miR-130b-3p, hsa-miR-489-3p, hsa-miR-374b-3p, hsa-miR-4262, hsa-miR-154-3p, hsa-miR-526b-3p, hsa-miR-181b-5p, hsa-miR-3153, hsa-miR-22-3p, hsa-miR-545-3p, hsa-miR-578, hsa-miR-145-3p, hsa-miR-136-3p, hsa-miR-3147, hsa-miR-1299, hsa-miR-875-3p, hsa-miR-30d-3p, hsa-miR-625-3p, hsa-miR-152-3p, hsa-miR-200c-3p, hsa-miR-4311, hsa-miR-374a-3p, hsa-miR-516b-3p, hsa-miR-429,
hsa-miR-3150a-3p, hsa-miR-181c-3p, hsa-miR-4271, hsa-miR-4273, hsa-miR-543, hsa-miR-615-3p, hsa-miR-587, hsa-miR-892a, hsa-miR-378a-3p, hsa-miR-183-3p, hsa-miR-4328, hsa-miR-2116-3p, hsa-miR-4303, hsa-miR-410-3p, hsa-miR-200b-3p, hsa-miR-181a-3p, hsa-miR-204-5p, hsa-miR-422a, hsa-miR-2110, hsa-miR-548l

microRNA set: RPN2
